Acute Kidney Injury (part 1 of 3)
Homo sapiens, Harmonizome dataset CTD Gene-Disease Associations

Sudden loss of renal function, as manifested by decreased urine production, and a rise in serum creatinine or blood urea nitrogen concentration (azotemia). (Human Phenotype Ontology, HP_0001919)

Link: http://ctdbase.org/detail.go?type=disease&acc=MESH:D058186
Set type: disease
Association: gene-disease associations by manual literature curation
Measurement: association by literature curation

Genes (6656):
UOX, IL20, RAPGEF3, CYP2D6, TNFRSF12A, AMN, IGF1, SLC22A24, GFER, IL10, SLC11A1, HAVCR1, LCN2, HSPA1A, TNF, EDN1, B2M, IGFBP1, NPPA, HMOX1, EPO, FSTL1, GSK3B, CYP2C19, NOS2,
NOS3, GPNMB, GSTP1, TP53, VEGFA, HBEGF, MPO, AVP, MTHFR, G6PD, SPP1, INS, HEXB, TGFB1, SIRT1, GSTM2, UGT1A9, UGT1A1, PPARG, CLU, KNG1, EGFR, ALB, NFE2L2, IFNA2,
BAX, SLC22A12, KLK1, AMBP, CD44, GAS6, IL6, A2M, CST3, OCLN, TFF3, CYP2C9, HBG2, CASP3, IL1B, CAT, BCL2, CCL2, PTGS2, MAPK3, CYP3A4, CXCL8, FOS, RELA, ABCB1,
MAPK1, AGT, JUN, SOD2, CASP9, AKT1, IFNG, CDKN1A, TIMP1, DDIT3, FAS, CASP8, ICAM1, NFKB1, COL1A1, MYC, BCL2L1, ABCC2, NFKBIA, CYP1A1, SOD1, REN, CYP1A2, SERPINE1, STAT3,
MMP2, MAPK8, PARP1, VCAM1, GSR, CCND1, EGR1, NQO1, IL4, FN1, MMP9, IL1A, PCNA, FASLG, GPX1, CYP2E1, ABCC4, IL2, GSTM1, HSPA5, APP, CASP7, PPARA, ABCC3, HIF1A,
GADD45A, CCN2, MAPK14, CCL3, ABCB11, DUSP1, LEP, TNFSF10, CDKN1B, NR3C1, ABCC1, H2AX, S100A9, CXCL1, ABCG2, ACTA2, SLC22A6, CYBB, ATF3, SLC22A2, CTNNB1, GCLC, CYCS, CPT1A, MAPK9,
CRP, BIRC5, POR, TNFRSF1A, BDNF, XIAP, TLR4, CYBA, STAT1, CYP1B1, SLC22A1, MMP1, CD36, CREB1, APOE, HSPD1, NOX4, GCLM, TIMP2, TRIB3, ATP2A2, MCL1, CTSB, RB1, CASP6,
ASNS, S100A8, TNFRSF10B, ALDH1A1, CCL5, CXCL2, UCP2, COL3A1, TFRC, FOSL1, NPPB, PLAT, GDF15, HSPB1, EIF4EBP1, ATF4, SLC22A7, CXCL10, CP, MDM2, SLC22A8, F3, PTGS1, CEBPB, FASN,
APOB, TJP1, UGT1A6, HMGCR, TXNRD1, FGF2, ABCA1, HSPA8, XBP1, NR1I2, CTSD, CALR, CCNB1, BTG2, COL1A2, PRKCD, BIRC3, CDK2, CCND2, CASP12, RAC1, NOS1, PPARGC1A, TGFB2, LHB,
GJA1, VIM, NUPR1, F2, THBS1, GAPDH, JUND, CDK1, PRKCA, APOA1, POMC, TAGLN, BAD, EDNRB, SP1, NGF, BAK1, BNIP3, CYP2C8, SERPINH1, BID, CCN1, SNCA, CDH1, PCK1,
MBP, CALCA, JAK1, NR1I3, SQSTM1, PPP1R15A, HSP90AA1, SLC2A1, ID2, IL12B, VCL, CASP1, CSF2, HRAS, C3, ATP1A1, TH, CFLAR, JUNB, NCF1, PLAU, LPL, CCNA2, ANGPTL4, GSTA1,
PRL, KRT8, SRXN1, GSTA2, ACE, SRC, MMP3, ADIPOQ, SLC2A3, HGF, GPX3, TGFA, GSTM3, MKI67, EGF, MAP2K2, TAC1, CD14, SGK1, IGF1R, GPX2, BBC3, CEBPA, MT1A, CYP3A5,
CASP2, FOSB, CDK4, ACTB, BIRC2, SREBF1, LDLR, GFAP, DDIT4, GSTA3, GSTT1, ODC1, CCND3, E2F1, ANXA2, MAP2K1, RAF1, PPARD, RAMP2, KLF4, KDR, LGALS3, UCP1, HSPA1B, ALDH2,
ANXA5, PGD, ALDOA, ATM, CCNG1, CTH, KCNH2, TF, PMAIP1, DNMT1, MMP13, SLC22A5, CCNE1, LDHB, ANXA1, EIF2AK3, KLF6, IGFBP5, LOX, APAF1, HSPE1, G6PC1, AGTR1, ADRB2, EDNRA,
AIFM1, CXCL12, NPY, HMGB1, MTHFD2, CD86, SCD, HSP90B1, HSPA9, FABP1, AQP3, BCL2L11, KEAP1, MYH7, TXN, ACACB, TNFAIP3, CITED2, COL18A1, STAR, PLG, GLUL, PRDX6, TXNIP, TIMP3,
PKM, NR4A1, XDH, CCNB2, UGT2B7, RPS6KB1, IL12A, NR0B2, HSF1, GPAM, DIABLO, HMGCS1, CCL20, PDGFRB, MAOA, HERPUD1, NDRG1, G0S2, SELE, AHR, GSTA4, TYMS, PLA2G4A, TTR, UBE2C,
NOX1, SLC3A2, TNFRSF11B, HPGD, CYP2B6, UNG, HSD11B2, RXRA, RHOA, MTOR, MGMT, APEX1, S100A4, S100A6, PKLR, CYB5A, JAK2, EPHX1, RPS6, GPT, CKB, VDR, F2R, CAV1, CAMK2A,
NCF2, ALAS1, CREM, FLT1, SLC16A1, CASP4, CX3CL1, ACHE, PDGFB, TGFBR2, CRYAB, FYN, FSHB, MGP, RRM2, IRS1, ACO2, FDFT1, FOXO3, DNAJB9, PRKCB, MT2A, IGFBP3, PLAUR, PDK4,
SLC20A1, SELL, TNC, SLC40A1, PRNP, ESR1, CHEK2, ADM, GHR, THRSP, SULT1A1, PTEN, IL5, AGTR2, SELP, ME1, IL13, PIK3R1, SOCS3, HDAC1, GADD45B, TLR2, OLR1, PRDX1, S100A10,
GNAS, FABP4, UCHL1, PSAT1, FOXO1, ARG1, ALDH3A1, PECAM1, CKM, CXCR4, ALAD, TPM1, ATP1B1, PRKCE, ENO1, CAPN2, ITGB1, NFKBIZ, TPI1, DRD2, MGLL, ATF6, SLC22A9, SERPINB2, FOSL2,
INSIG1, IL1RN, ACADM, PDGFA, SPARC, ARNT, ID3, S100A11, CREBBP, COL4A1, IGFBP2, ACACA, DNAJB1, INHBE, ADIPOR2, CYP24A1, PHGDH, HADH, SMAD2, ACSL1, HSD11B1, ECH1, GSN, PDIA3, FKBP5,
IER3, HSPA4L, ETS2, FGF1, APOA4, MAP2K6, CTSL, ASS1, NME1, TNFSF11, AQP4, ABCB4, SOD3, BNIP3L, ARC, MVP, AKAP12, DHFR, SLC2A2, SLC27A2, PTGIS, CHEK1, EGR2, IL18, PRDX2,
SMAD3, NRP1, FGA, GADD45G, PTK2, EPHX2, ALOX5AP, SLC2A4, RELN, MAP2K3, TRAF2, KRT18, AGER, PRDX3, CDK5, ANXA3, HSP90AB1, GPX4, SCARB1, CES2, CFD, EIF5, UGT1A3, PGK1, SRGN,
RGS4, EPAS1, SLC7A11, PRLR, NFKB2, UBC, LITAF, NBN, CCNE2, PER2, CDKN2A, EIF2A, HMGCS2, HMGB2, DFFA, MARCKS, CDC42, ERN1, AKR1B1, ABCC6, WEE1, CD40, IL2RA, ITGAM, CYP7A1,
CFTR, CD38, PRKAA1, MT3, PLTP, ANGPT1, GNAI2, COMT, MYH6, VCAN, CYP11A1, ACOX1, PON1, IFRD1, POU5F1, TGIF1, KLF5, DNAJA1, STAT6, LGALS1, CALD1, AKT2, PPP3CA, NT5E, RPSA,
CAPN1, LMNA, MIF, DRD1, CD55, AURKA, LBP, EEF2, HPN, DUSP6, KLF2, P4HA1, CDKN1C, AK4, ERP29, GRIN2B, INHBA, NR1D1, BGLAP, CD74, FADS2, IKBKB, SAT1, FAT1, GUCY1B1,
FGB, NEFH, HNF4A, PDE4B, NEDD9, TKT, CHAC1, SLC30A1, SLC1A2, ELOVL6, RGS2, CALB1, WIPI1, S100B, CSF1, VDAC1, SHMT1, SPON1, TOP2A, TSC22D3, PLIN2, NFE2L1, RELB, FBP1, DES,
UGCG, PDIA4, REL, ECI1, SCNN1A, MAOB, BCL6, MAP3K5, SDC2, LAMC2, FABP3, LSS, PDLIM7, BRCA1, MAPKAPK2, C1QA, NPHS2, ADRB1, MMP7, ASL, RGS16, BCL2L2, NPHS1, TDO2, FDPS,
TUBA1A, BMAL1, MME, IL23A, CD9, CHUK, EIF2S1, MCM7, VLDLR, IGFBP4, ALDOC, MAP1LC3B, NFAT5, PPP2CA, PLK1, SLC29A1, ATP5F1A, CYP4A11, FTH1, CBR1, KLF9, PLSCR1, CDC25B, ALAS2, TYMP,
PIR, IDI1, BHMT, GH1, CEBPD, ENC1, AR, AQP2, CKS2, ACSL6, GM2A, AQP1, TK1, MAFF, HSPH1, SESN2, CLDN1, ECHS1, UGT1A10, EEF1A1, RBP1, LIF, HES1, BECN1, GAD1,
BHLHE40, KRAS, ATF5, MGST1, LMCD1, CPS1, GUSB, CA2, STMN1, TUBB, MYL9, GLDC, EMP3, ARL6IP5, DGAT1, CDC6, NFATC4, TIMM17A, BAG3, SLC22A3, STIP1, FBXO32, LIPC, PPP1CB, EGLN3,
GPAT3, ILK, PFKFB3, ARG2, NR1H3, VNN1, ACAT1, LPIN1, HPCAL1, EMP1, NGFR, FADS1, RAD50, MCM2, MSMO1, DHCR7, ENTPD5, FMO5, C1QB, ALPL, PLA2G2A, SPHK1, FADD, PHYH, PIGA,
ASAH1, TNFSF9, SFTPB, CANX, PDIA6, DDC, GOT1, NES, CD40LG, USP18, FOXA1, CSRP3, ACAA2, PLCG1, ABCC5, TFAP2A, IL11, CDC25A, HSPA2, GCK, FMO1, SLC22A4, ZFP36L1, UCP3, CFI,
ACSS2, ITGB2, MMP14, TGFBI, NEDD4L, NR2F2, NUCLEOLIN, TFPI, COX6A1, SLC12A1, CTSH, EHHADH, ACO1, GATA3, ADA, FKBP4, HSPA1L, PPP1R12A, ARRDC3, PML, GSTK1, MTUS1, GRB10, ACKR3, ELF3,
SST, SESN1, OAT, SLC12A3, AKR7A3, AFP, LYN, GRN, IL6ST, GJB1, ETFB, BMP4, ARPP21, VWF, ERCC1, HBB, MCM4, PHLDA2, PGAM1, CDC20, CPT2, SDC4, CCR5, DDB2, HIGD1A,
CDKN2C, SERPINA3, PROCR, DEPP1, IL7, UBD, CEACAM1, UGT1A8, TRIM2, CACNA1C, CLIC4, PGF, PYGL, DECR1, CFB, GRIA1, PRKCZ, ATP5F1B, CXCL9, CIRBP, MAP3K1, PCK2, FABP5, UGT2B17, CTNNA1,
MSN, RPA3, SLC9A3, TGM2, BDKRB2, DNAJC3, ELN, MTTP, TRAF6, FOXQ1, CDK6, OSBPL8, DHCR24, BBOX1, ADRB3, RORA, HPRT1, ID1, RAI14, PHLDA1, INSR, OGDH, ACADL, POSTN, BACE1,
EPOR, PTHLH, CD68, IRF9, CBS, LY6E, TSC22D1, CLDN4, ACTA1, TCF7L2, TRAP1, CCS, GAMT, GCH1, NRG1, FGFR1, CYP19A1, SLC4A4, TMSB4X, LCAT, GATA6, UGT1A7, DKK1, AK3, GRIN1,
LDHA, MAPT, LEPR, ISG15, DNAJB6, IRS2, SLC6A4, BCL3, SERPINE2, CXCL14, PON2, LTA, GATA4, RAD51, ABHD4, E2F3, NFIL3, BTG1, IGFBP7, BACH1, NR5A2, TXN2, MUC1, ERRFI1, MSH6,
HP, GSTO1, P4HB, IDH1, ORM1, GSK3A, TPM2, POU2F1, BTG3, ATP7A, RTN4, COL6A3, CTSS, BUB1, PMP22, ATF2, HSPA4, PDCD4, MT-CO1, TUBB3, CSF1R, PFKP, TUBB6, DLD, CDA,
ARHGDIB, TANK, MAPK4, MRAP, ITPR1, DCN, HSD17B4, SLC7A5, ANXA4, SLCO2B1, CKAP2, TRADD, AHCY, AOC1, NINJ1, IER2, SRM, TMEM97, NAMPT, PTGES, CCL4, SLC19A1, NTS, DPYD, MCM6,
ANPEP, PIM1, SDF2L1, THRA, GGT1, GSS, NIBAN1, LSP1, RBPMS, APOM, LTBR, PPM1B, PPM1A, MCAM, FABP2, FOXA2, PTPRF, SERPING1, ABCG5, SLC11A2, CRH, SLC23A2, ENDOG, EIF4G1, ASPA,
UGDH, EIF4E, CDKN3, TSC2, ADH4, CCNG2, PRODH2, CNTF, ATP5F1D, TRIB2, RHOQ, ARHGEF7, SRSF3, CYC1, AURKB, RHOB, CYP8B1, CPT1B, ISYNA1, SLCO2A1, TP53INP1, CYP27A1, CSNK2A1, SLC39A8, ZWINT,
EP300, PLK2, MEOX2, RUNX2, PRKACA, BAMBI, EIF4A1, GOT2, HTATIP2, USPL1, CD2AP, PROS1, E2F8, CCN4, THBD, SOCS2, KPNA2, PNRC1, TPD52, KITLG, SIK1, MFGE8, NAP1L1, SLC25A20, PTMA,
LIPE, BMP2, CCR2, GCG, TGFBR1, SLC38A2, SNAI1, RFC3, TNNI3, HOMER1, SLC1A4, LYZ, PAFAH1B1, RYR2, SARS1, IER5, CSRP2, IFIT2, FMO2, RIPK2, SERPINA6, EIF3A, RHOU, SP3, BMP1,
SFXN1, CD4, NUSAP1, KLF10, SQLE, TNFRSF1B, TPM4, TRPV1, ANKRD1, PA2G4, DSC2, MXI1, MEF2A, ACTG1, CFL1, PROC, PDGFRA, GALM, TMEM47, AKR1C3, ACOT2, LIFR, CNR1, AREG, YWHAG,
LGALS3BP, FDXR, PTGDS, ELK1, GCNT2, GLIPR1, GAP43, GPT2, CMBL, NR3C2, KLHL24, SLC10A1, ARHGEF3, CAMK2D, ACSL5, PLD1, FST, DNAJB5, CIDEB, CES1, DBP, VASP, SMPD1, IFI30, OTC,
CLCN3, GRIN2A, EEF1G, SLC12A4, H1-10, RRBP1, ERBB2, ITGB4, FGF21, CDH2, SERINC3, SHMT2, PIK3R3, DBN1, CAD, ATP5F1C, MFN2, KYNU, GRIA2, ITGAV, WNT5A, KIF20A, HADHA, XRCC1, NFKBIB,
SELENBP1, RXRG, STC2, ADAMTS1, SSR3, PZP, SOX13, CXCL5, TSPO, SCT, RRAS2, TAT, HSD17B2, MT1X, C1S, SLC1A5, ACLY, TGFB3, OGG1, HAMP, DNMT3B, CD52, ELOVL3, ETFDH, HMGA2,
DPYSL2, PDPK1, CDC25C, CYP11B2, ABL1, ABCG1, SERPINC1, SH3BGRL3, PENK, ETS1, ADAM17, GEM, ACADVL, LCK, TALDO1, TBX21, PRKACB, LAMC1, H4C3, GRINA, UBE2B, LMO7, UGP2, NPR1, PELI1,
BCL2A1, EZR, IL33R, CYP17A1, NTRK2, NREP, SPTBN1, RBL2, MET, GSTZ1, DUSP10, SLC6A8, GSTT2, WBP1, ERCC5, NOCT, GFRA1, ATP6V1A, DMD, PRC1, RBP4, DPYSL4, STX3, VAT1, PPP1CA,
EIF1AX, PPP1R15B, AARS1, MYLK, ITGA2, SELENOP, NOL3, APOA2, BMP7, GBP2, CROT, ADORA1, IRF1, FANCG, HDAC4, CLIC1, RIOK3, CTTN, MXD1, F10, RGN, GLRX, CPN1, CCL7, TENT5A,
MMP12, PLLP, ATOSA, NAIP, OLFML3, PRMT1, IFITM1, MTF1, TERT, ALDH3A2, MAPK10, MYBL2, CRAT, PTGR1, PDK1, AQP9, SOX4, IFIT1, PTP4A1, MSH2, PINK1, ST13, SYK, GLO1, OGT,
ATG5, CD34, STEAP1, MLLT11, DNAJB4, BRCA2, DPP4, EPCAM, RPL6, HSPB8, DGAT2, PSEN1, EFNA1, ARHGDIA, RRAGD, SOCS5, COL6A2, TGFB1I1, SLC7A7, LRG1, SLC46A1, KDELR3, PPP2CB, MAP1B, CAPG,
NQO2, ABAT, PF4, MAP3K8, RRAD, SPTAN1, KLF1, BUB1B, PIK3CA, RUNX1T1, CTNNAL1, MACF1, CRYM, ACVR1B, CCL11, LY96, MKNK2, CRIP1, DBF4, ERBB4, SPSB1, YWHAE, PPIA, GPD1, CYB5R3,
SHC1, BIK, ARRB2, SLC16A6, RBBP4, C5, IGF2, TNFAIP6, MR1, GGPS1, FHL1, FGG, CADPS2, SLC47A1, ITGB3BP, YARS1, NDUFAB1, PRKAA2, FBLN1, IRAK1, PLA1A, SLC5A3, ELL2, IFITM3, PTTG1,
SLC25A1, NEDD4, TNFRSF10A, CYP26A1, SERPINA1, EGR3, BLVRB, ALDH1A2, PSMB8, SFRP2, SMAD1, COL5A2, TCP1, MYH10, ABHD1, GPC1, SLC4A1, HRK, GINS1, SUCLG1, FKBP1B, RARRES2, MYL2, COX17, LBH,
RNF152, PRKCI, SLC41A2, MUC5AC, SDHA, F7, GSTM4, DUSP4, TMPO, ALOX5, OPRK1, PC, NRAS, HSF2, DCUN1D4, CCDC88A, AZIN1, DCK, ZEB1, SDC1, HELLS, GSTA5, DUSP5, PPP3CB, BCL6B,
MEST, WDR26, CD151, TRA2B, SQOR, EIF2B4, VASN, TNFRSF11A, RSAD2, SMOX, MALAT1, OSMR, SAA1, BDKRB1, CD80, ENPP2, TAP1, RND3, PPP1R1B, PTK2B, RARA, ESD, RAC2, SULT2A1, ADORA2A,
TMSB10, GPER1, SERPINF1, ALOX15, BSCL2, UBE2N, RRAS, FGL1, KIT, NRIP1, PER1, WT1, SSX2IP, COL15A1, IL1R1, SLC25A24, AKR1B10, DCXR, BDH1, WSB1, GBE1, EIF4A2, FAH, CFH, SLC8A1,
SLC39A14, TFPI2, IL3, SLC25A4, HTRA1, FOXM1, EFHD1, KCNK1, DMAC2L, ATP2A1, PLP2, BAAT, GLS2, SEPHS2, NCOA2, FBN1, CTSK, MAD2L1, PLS3, RAMP1, SPON2, ACAT2, CCT2, ENPP1, ACP5,
PAH, PNP, RND1, COL5A3, UROD, ARHGAP5, LY6D, PLEKHG1, RARB, BUB3, MAGED1, HEXIM1, HRH1, RORC, ABHD2, LRRFIP1, TRPV6, FCGR2B, NFATC3, GRIA3, S1PR1, IFNGR1, PSMB2, IHH, RRM2B,
SLC27A1, ZFP36L2, RAB31, BCHE, EFHD2, PRKDC, TFR2, PCYOX1, HDC, ACE2, GPM6A, ECE1, HMOX2, THY1, AMPD3, OSGIN1, PARK7, LTB, CYP51A1, HDAC3, CACYBP, PPBP, HSDL2, YWHAB, CHKA,
JUP, TNFAIP8, RPS6KA1, SORT1, ZBTB16, KCNA1, ULK1, EREG, PYCARD, GAST, COL2A1, MCM5, LRP1, GPD2, RNASE4, TEX261, MAP7, ENTPD1, PXMP2, MAP3K12, CDC14B, PPP1R2, HEXA, TUFM, SLC22A11,
PYCR1, CCL22, AK2, P2RY2, TUBA4A, MDK, CTSC, GAL, NOTCH1, ZFP36, BIN1, LGALS8, ETFA, DICER1, COL8A1, BAZ1A, ENO3, PHLDA3, NFIB, SRD5A1, NDUFS2, RAD17, PIP5K1B, TNFRSF21, APOC1,
CD59, ADK, USP2, H6PD, PPIB, FADS3, NET1, ARPC1B, PTPRK, PTH1R, NMT2, EIF3C, NDUFA5, FETUB, DYNC1H1, NAB1, CXCL16, NR1D2, MDH1, PHB1, RAN, CENPF, PLCB1, LIN7C, STYX,
MT1G, NR2F1, TOB1, IDH2, IFIT3, LEF1, TTK, PCSK6, NAT8, MAP4K4, ACADS, SLC15A1, NDUFS1, SLC38A3, SLC27A3, UQCR11, DNASE1, COBL, PLAC8, PLP1, ATXN1, KRT23, SMOC2, HEBP2, OPRM1,
PCSK9, ISG20, PAICS, NR4A2, CDO1, ACSL4, CALM2, DCT, NFKBIE, QSOX1, CHPT1, TIMELESS, PSMC3, LAPTM5, ELAVL1, MT-CO2, SLC18A2, ERBB3, HAL, IGF2R, CLK1, WARS1, ACTG2, CSRP1, SRSF1,
TNFRSF19, NDRG2, SLC6A12, EDN2, IRF3, PAK2, MYH11, PSME4, THBS4, EIF4G3, KCNAB1, TSPAN4, HNMT, CAV2, MMP8, FLCN, FLNB, BCAR3, COL4A2, LIPG, BCL10, CCNL1, MEF2C, PTX3, TBX3,
SULF2, CYP27B1, UBE2I, MX1, CES3, APCS, MAL, NUCB2, MTR, AKR1A1, GDNF, FZD5, TPMT, PHIP, SLC31A1, APOC3, MGST3, PROM1, FAAH, VWA1, B3GALNT2, ITGAX, PTCH1, PSMB4, LAMB1,
C4B, PTGER2, UBE2T, APLN, MAP3K6, TAGLN2, NDC80, AQP11, DARS1, ARL6IP1, EPS15, ATP1B2, RPS14, TNFRSF14, FAIM, IL1R2, TTC23, TMEM33, TRPM6, HLA-DRA, LYPLAL1, ASPM, NRF1, CALM1, PTH,
FUBP1, ACTR3, ARRDC2, P4HA2, CKS1B, TGM1, COL12A1, NME2, PDLIM1, RAD23B, CHORDC1, GDA, PGRMC1, PLN, STAT2, ATRX, ALDH6A1, DNMT3A, SH3GLB1, NUP210, TEK, SLC6A3, COX5A, PSMD12, PFKL,
GGH, RHOC, TNFSF4, C1R, GNG11, RABGAP1L, PKP2, SLCO1B3, CLGN, SORL1, SAA2, F8, BLM, HPSE, SFN, DBI, FAM171A1, AXL, NHERF1, TPX2, VIP, LTF, PBK, LHX2, TBK1,
BPTF, SMTN, MAP3K4, ELK3, TENT5C, DST, LOXL2, PVALB, CRYZ, GAS1, KL, CYFIP2, RNASEH2A, PRKD3, DAPK3, DKK3, PDCD5, FZD4, GFRA2, PCOLCE, BLNK, ELOVL2, MGST2, CBR3, NEFM,
SLC1A3, CPEB1, PANK3, MB, TPD52L1, PTPN6, AHSG, SLC25A25, SAA3P, ATP8B1, IVNS1ABP, COL6A1, F2RL1, SMAD4, PNPLA2, VGF, PPAT, HCK, RPL3, ADCY7, GAB1, MMUT, EIF4B, INPP1, GRK6,
CSF2RA, MFN1, POLR1B, HMGN1, GNAT1, CD70, KRT19, TYR, PPIF, DYNLL1, PSMC2, ANGPT2, ESPL1, NSDHL, XRCC5, HK1, CDCA8, PLOD2, SORD, SREBF2, RASD1, RBL1, ADRA1B, GABRA1, HSD17B11,
CAVIN3, SKAP2, IREB2, FZD1, TRAF4, COTL1, DDR1, IMPA2, RBBP8, DLC1, SNCB, PHLDB2, MAP2, SMAD7, TFAM, DIO1, SYT1, TRPM4, CD81, CDC27, ITIH2, DPP3, CHRNA4, KIFC1, KCNMA1,
IKBKG, PPL, H1-0, SLC5A1, COX4I1, CYP7B1, CD83, GSDME, SDS, GARS1, IFI44, SLC10A2, FSCN1, OPRL1, TMT1A, GZMA, CUBN, DAB2, MAT2A, FABP7, CSNK1A1, TCF19, PLK4, CXCL11, ADAM19,
SLC25A33, NFYA, GDPD3, PSMD8, MGAT2, MYO1E, SLC20A2, WNK1, KLF11, GNAI3, GAS2, COX8A, PCCA, AGPAT4, ACIN1, TPST1, QPRT, TMEM98, PI4K2B, FHL2, UPP1, ITGA3, CCL19, HNRNPK, AGRN,
SPRR1A, HSPB6, ST3GAL1, ITPR3, DUSP8, ORM2, FOXP1, IL13RA1, NPR3, VEGFC, AKR1D1, GRB2, CISH, SERPINB1, FAM107A, C1QC, PEA15, ADRA2A, GJB2, PSMB3, FKBP1A, GNB1, SLC16A3, ARSG, AKR1C1,
BTBD2, GCHFR, SYNE1, OGA, EIF3B, MAP3K7, TPP1, CRIP2, CARS1, CDK7, MASP1, RPL23, HTRA2, NFIC, MYADM, ABL2, PTRH1, CYP2C18, DAPK2, SUV39H1, SIVA1, SLC48A1, SEMA4D, WNT4, RASSF1,
NR4A3, ROCK1, PAWR, MT1E, NUF2, TFDP1, SNAI2, POLA1, ELOVL5, NCOA1, CSTA, AVPI1, TRIM24, GNB2, LYPLA1, ZAP70, MAPRE1, CLTB, PTPRE, MYOF, PDX1, GRK5, PBX1, EIF1, TM4SF1,
SYP, SLC9A1, PRELID3B, GPC4, KLK6, RFC1, SNTG2, PATJ, CHTF18, PLEKHA5, ECI2, HPX, KRT5, RPS6KA3, HNF1A, AKR1C2, BRAF, OSBPL10, GTPBP1, COX11, NRAP, MEP1B, UNC119, ACTN1, STAT5B,
CSAD, KAT2B, DNAJA2, KIF22, ATF1, DAP, PPP2R1A, ATP5MC1, DBT, FLOT1, TIPIN, NUDT4, SRSF7, MAG, CYP39A1, PSMB9, PVR, CDT1, ABCD3, CSTB, GLS, JAG1, MCM3, CHI3L1, MRAS,
FZD2, CHAF1A, ANKRD12, BMPR2, RPS27L, PRTN3, SLC14A2, FNDC4, RNF19B, FA2H, MED13L, MSH3, ZFAND2A, AOX1, UBE2L3, REEP6, PSEN2, GMFB, IMPA1, HLF, MAP1LC3A, BST2, EBP, PSAP, GRIN2C,
GNAI1, ADD3, USP36, FCGR3A, SNAPC5, ADCK2, CNTFR, GNMT, CHAT, MYCN, GATM, FGF7, RXRB, TP53I3, MRC1, PRODH, KPNB1, RETSAT, PALLD, PTPN11, SCD5, COL5A1, IL33, PLK3, ADH1A,
MYD88, PDYN, NPM1, PLA2G12A, ACADSB, SPTLC2, CRY1, OAF, KCND2, SUCLG2, PPP2R1B, CLN8, PBX2, GABPA, LZTFL1, CNN2, PKP4, DNAJC9, SLC35D1, USP3, SLC12A2, SYNCRIP, HIPK2, LCP1, CD8A,
CEP55, VTN, PTPRD, CD47, GLA, S100G, ID4, BGN, ESR2, TCF4, NCOR1, RASGRP2, KDM5A, TTL, SLC6A18, BICD2, PHKA2, JPT1, PSMB7, C1QBP, SERPINI1, APOH, SMO, PRKAB1, LIMA1,
RIDA, ENPP3, PTPRG, CLIP1, SMARCA2, L1CAM, DTYMK, PPP2R2A, H1-2, ACTC1, COL11A1, MIR21, KRT4, GMDS, AGPAT2, DLG4, TCF7, PIPOX, DUSP16, RAB11A, SEMA3B, SLC12A6, PDK2, NPC2, PCSK5,
AXIN2, ANG, IVL, AP3S2, SLPI, HNRNPA2B1, SCNN1B, C8B, ANP32E, SULF1, GULP1, ATP5F1E, TCF3, MANF, DAXX, SDCBP, GULOP, CACNA1A, CGREF1, IQGAP1, TYROBP, KIF2C, ACOX2, AS3MT, PEX11A,
SMC4, CAMK4, ETHE1, ADCY9, HPCA, VAV2, UBE3A, KNL1, REV3L, ABHD3, PCYT1A, MT1M, SDHC, SLC66A2, EIF4EBP2, ITIH1, CRYAA, SAMM50, IARS1, NDUFS5, SH3PXD2A, HEYL, EIF4H, HAO1, CEBPG,
DDAH1, XPA, BCAT1, HTR1A, LMNB1, CIDEC, HSD17B10, ITIH3, KIF20B, GINS2, EVI2A, XRCC6, MMD, SULT1C2, FXYD5, IMPDH2, IL17RB, SPARCL1, IQGAP2, ALDH9A1, LIG1, PTGER3, MCM10, ALDOB, SLC75A1
